liver development
Gallus gallus, Gene Ontology annotations

The process whose specific outcome is the progression of the liver over time, from its formation to the mature structure. The liver is an exocrine gland which secretes bile and functions in metabolism of protein and carbohydrate and fat, synthesizes substances involved in the clotting of the blood, synthesizes vitamin A, detoxifies poisonous substances, stores glycogen, and breaks down worn-out erythrocytes.

Identifier: GO:0001889
Parent terms: is a gland development; part of hepaticobiliary system development
Child terms with annotated genes: hepatocyte differentiation (5); determination of liver left/right asymmetry (5); liver regeneration (2)
Aspect: biological process
Evidence codes: IBA biological aspect of ancestor; IEA electronic annotation; IEP expression pattern

Genes annotated directly (3):
- ALDOB (aldolase, fructose-bisphosphate B): involved in, IEP PMID:2350361
- GFER (growth factor, augmenter of liver regeneration): involved in, IBA
- PROX1 (prospero homeobox 1): involved in, IEP PMID:11789987; IEA

Genes annotated directly: involved in, IEA (6):
- COBL (cordon-bleu WH2 repeat protein)
- CDK5RAP3 (CDK5 regulatory subunit associated protein 3)
- ATF2 (activating transcription factor 2)
- PCSK9 (proprotein convertase subtilisin/kexin type 9)
- HNF1A (HNF1 homeobox A)
- HNF1B (HNF1 homeobox B)

Further genes annotated to more specific terms (11):
PCK1, E2F7, NPHP3, PCK2, DNAAF1, IL6, CCDC39, CEBPB, ZIC3, CCDC40, E2F8
